microRNA set: cellular response to hyperoxia (GO:0071455)
Species: Rattus norvegicus
Database: miEAA, GO Annotations indirect mature

microRNAs (3):
rno-miR-19b-3p, rno-miR-27a-5p, rno-miR-29b-3p
